Organism: Xenopus tropicalis
Source: Alliance of Genome Resources disease annotations
Evidence codes: IEA electronic annotation

Associated genes (1):
- tnnt2 (troponin T2, cardiac type): implicated via orthology, IEA based on TNNT2 (Hsa), Tnnt2 (Mmu)

Disease: hypertrophic cardiomyopathy 2
A familial hypertrophic cardiomyopathy that has material basis in heterozygous mutation in the cardiac troponin-T2 gene (TNNT2).
Identifier: DOID:0110308
Synonyms: cardiomyopathy familial hypertrophic 2; CMH2
Parent terms: is a familial hypertrophic cardiomyopathy
